Organism: Rattus norvegicus
Source: Gene Ontology annotations
Aspect: biological process
Evidence codes: IBA biological aspect of ancestor; IDA direct assay; IEA electronic annotation; ISO sequence orthology

Genes annotated directly (4):
- Dlgap2 (DLG associated protein 2): involved in, IEA
- Gmpr2 (guanosine monophosphate reductase 2): involved in, IEA; ISO
- Guk1 (guanylate kinase 1): involved in, IDA PMID:10913137
- Nt5c2 (5'-nucleotidase, cytosolic II): involved in, IDA PMID:6260203; IBA; ISO

Further genes annotated to more specific terms (21):
Ada Adk Adsl Ampd1 Ampd2 Aprt Atic Gart Gda Gmps Hprt1 Impdh1 Impdh2 Nt5c Nt5m Paics Pfas Ppat Urad Urah Xdh

GO term: GMP metabolic process
The chemical reactions and pathways involving GMP, guanosine monophosphate.
Identifier: GO:0046037
Synonyms: GMP metabolism
Parent terms: is a purine ribonucleotide metabolic process; is a purine ribonucleoside monophosphate metabolic process
Child terms with annotated genes: GMP biosynthetic process (15); GMP catabolic process (8)
